Disease: pontocerebellar hypoplasia type 2A
Species: Drosophila melanogaster
Database: Alliance of Genome Resources disease annotations
Description: A severe pontocerebellar hypoplasia that is characterized by progressive microcephaly, chorea, epilepsy and hyperreflexia, has material basis in autosomal recessive inheritance of mutation in the TSEN54 gene.
Identifier: DOID:0060267
Synonyms: PCH2A; pontocerebellar hypoplasia with progressive cerebral atrophy; Volendam neurodegenerative disease
Parent terms: is a autosomal recessive disease; is a pontocerebellar hypoplasia type 2
Evidence codes: IEA electronic annotation

Associated genes (1):
- Tsen54 (tRNA splicing endonuclease subunit 54): implicated via orthology, IEA based on TSEN54 (Hsa)
